# Silverman-Handmaker type dyssegmental dysplasia

Organism: Homo sapiens
Source: GenCC gene-disease validity submissions

Genes (1):
- HSPG2 (heparan sulfate proteoglycan 2): definitive (autosomal recessive, ClinGen) PMID:9337134 PMID:10579729; strong (autosomal recessive, Labcorp Genetics (formerly Invitae)) PMID:11279527 PMID:20542149; supportive (autosomal recessive, Orphanet) PMID:11279527; definitive (autosomal recessive, G2P) PMID:11101850 PMID:11279527; 1 more

Identifier: MONDO:0009140
